Organism: Mus musculus
Source: Alliance of Genome Resources disease annotations
Evidence codes: IEA electronic annotation

Associated genes (1):
- Perp (PERP, TP53 apoptosis effector): implicated via orthology, IEA based on PERP (Hsa)

Further genes annotated to more specific terms (2):
Mbtps2, Trpv3

Disease: mutilating palmoplantar keratoderma with periorificial keratotic plaques
A keratosis characterized by a bilateral mutilating palmoplantar keratoderma and periorificial keratotic plaques with severe pruritus of lesions.
Identifier: DOID:0112011
Synonyms: mutilating palmoplantar hyperkeratosis with periorificial keratotic plaques; OLMS; Olmsted syndrome; palmoplantar and periorificial keratoderma
Parent terms: is a palmoplantar keratosis
Child terms with annotated genes: X-linked mutilating palmoplantar keratoderma with periorificial keratotic plaques (1); autosomal dominant mutilating palmoplantar keratoderma with periorificial keratotic plaques (1)
